PMC6064624-13046 2018 842 MOESM3 ESM.xls-TM 36H Vs 0H 2 Fold Down genes-Unnamed 9
Homo sapiens, Enrichr library Rummagene signatures

Study: PMC6064624
Set type: gene sets mined from supplementary tables of open-access papers
Resource: https://rummagene.com/

Labelled down (1509):
A4GALT AASS ABAT ABCC6 ABCD3 ABHD17B ABL1 ABL2 ACAD10 ACAD9 ACAT2 ACER1 ACOT12 ACOT9 ACP3 ACSS1 ACSS2 ACTB ACTC1 ACTG2 ADAM19 ADAMTS10 ADAMTS13 ADAMTS16 ADAMTS5
ADAMTSL1 ADD1 ADGRF5 ADGRG3 ADGRG5 ADH1A ADH1B ADH1C ADRA1D AFF1 AFF3 AHNAK AIF1L AIM2 AK5 ALDH1B1 ALDH4A1 ALPL ALYREF AMDHD2 AMFR AMOTL1 AMPH ANGPTL2 ANKRD44
ANLN ANP32D ANP32E ANXA8 ANXA8L1 AOPEP AP1M2 AP1S1 AP1S3 APCS APLN APOA4 APOBEC3B APOBEC3D APOBEC3F APOBEC3G APOBEC3H APOL1 APOL2 AQP3 AQP5 ARHGAP11A ARHGAP18 ARHGAP28 ARHGDIA
ARHGDIB ARHGDIG ARHGEF15 ARHGEF39 ARHGEF4 ARID5B ARL4C ARL4D ARMH4 ARRB1 ART3 ARVCF ASB2 ASB4 ASF1B ASPM ASRGL1 ATAD2 ATAD3A ATAD3B ATAD3C ATAD5 ATCAY ATF3 ATG4D
ATN1 ATOH8 ATP11A ATP2B3 ATP6V0D2 ATRNL1 ATRX AUNIP AURKA AURKB AVPR2 B3GALNT1 B3GNT6 B3GNT8 B4GALT2 B4GALT6 BAIAP2L2 BARD1 BARHL1 BATF BBS5 BCAR1 BCAT1 BCL2L12 BCL3
BCLAF1 BCO1 BFSP2 BIRC5 BLM BORCS8-MEF2B BPIFA3 BRCA1 BRCA2 BRF1 BRI3BP BRIP1 BRSK1 BTN2A1 BTN2A2 BTN2A3P BUB1 BUB1B C1S C2 CA1 CA7 CA8 CABIN1 CABLES1
CABP4 CACNA1B CAMK1G CAMKK1 CAPN15 CAPN3 CAPN6 CASP1 CASS4 CBR3 CBX1 CCDC183 CCDC34 CCDC8 CCDC88A CCIN CCKAR CCL15 CCL23 CCN5 CCNA2 CCNB1 CCNB2 CCND1 CCND3
CCNF CCSAP CD14 CD177 CD200 CD36 CD3E CD8B CD8B2 CDA CDC20 CDC25A CDC25B CDC25C CDC42 CDC45 CDC6 CDC7 CDCA2 CDCA3 CDCA5 CDCA8 CDH24 CDK2 CDK5R1
CDK5R2 CDKN2C CDKN3 CDSN CDT1 CDX1 CDX4 CEACAM1 CEACAM21 CEACAM5 CEACAM6 CEACAM7 CELA2A CELA2B CENPA CENPE CENPF CENPH CENPI CENPK CENPL CENPM CENPN CENPQ CENPU
CENPW CEP128 CEP55 CEP68 CERK CGAS CGB1 CGB2 CGB3 CGB5 CGB7 CGB8 CHAF1A CHAF1B CHCHD6 CHD3 CHEK1 CHGA CHRM1 CHRNB1 CHRNB3 CHST4 CHST8 CHST9 CHTF18
CIP2A CIT CKAP2 CKB CKS1B CKS2 CLASRP CLCNKA CLCNKB CLPB CLTRN CNN2 CNOT6 CNOT9 CNPY2 CNTLN CNTN2 COL14A1 COL5A2 COL8A1 COMMD4 COQ2 CORO1C CORO2A CORT
CPAP CPB1 CPXM2 CRB3 CRHBP CRLF1 CSDC2 CSE1L CSF3R CSH1 CSH2 CSHL1 CSRP2 CTBP1 CTDP1 CTF1 CTNNAL1 CTNNB1 CTNND2 CTSL CTSS CTSV CTTNBP2 CXCL1 CXCL2
CXCL3 CXCR5 CYP24A1 CYP2A13 CYP2A6 CYP2A7 CYP2B6 CYP2F1 CYP2F2P DAB2IP DACT1 DBNL DCK DCLK1 DCST1 DCT DDX3Y DEFA5 DENND2A DENND2B DEPDC1 DEPDC1B DFFB DGAT2 DHFR
DHFR2 DHRS2 DHX57 DHX9 DIAPH3 DIDO1 DIP2A DLGAP5 DMC1 DMXL1 DNAH1 DNAJA4 DNAJC27 DNMT3A DNMT3B DOCK10 DOCK2 DOCK3 DOCK7 DONSON DPP9 DPYD DPYSL3 DPYSL5 DRC4
DSCC1 DSEL DSN1 DTL DTX3L DTYMK DUSP15 DUSP3 DYNC1I1 DYNC2I2 DYNLT2 DYRK1B DYRK2 DYSF E2F1 E2F2 E2F8 EBP ECE2 ECM1 ECT2 EFHD1 EGLN3 EHMT2 ELAC2
ELANE ELF4 ELMO1 EMP1 ENAH ENTPD2 ENTPD6 EPHA3 EPS8L3 ERBB3 ERCC2 ERCC4 ERG ERN1 ESCO2 ESPL1 ESR1 ESRRG ETS1 EVI5L EWSR1 EXO1 EXOC3L4 EXOSC9 EYA3
F13A1 F2R FABP5 FABP5P3 FAM107A FAM110D FAM131C FAM151A FAM167B FAM180A FAM20B FAM234B FAM43A FAM53B FANCA FANCB FANCC FANCD2 FANCG FAP FBN1 FBXO5 FCAMR FCER1G FCHSD1
FCRL2 FCRL3 FCRL5 FEN1 FFAR2 FGD3 FGD4 FGD6 FGF16 FGF5 FHOD3 FIGN FLCN FOLR2 FOLR3 FOSL2 FOXA2 FOXE3 FOXM1 FRG2 FRG2B FRG2C FRMD4A FSCN1 FSIP1
FSTL1 FXYD2 FXYD4 FZR1 G6PC2 GADD45B GAL3ST2 GAL3ST4 GALNT3 GARIN1B GAS1 GAS2L1 GAS2L3 GCGR GDPD5 GFRA3 GGA2 GGCX GGH GGT1 GGT2P GGT3P GGTLC1 GGTLC2 GGTLC3
GH1 GH2 GHR GHRH GIGYF1 GINS2 GINS4 GIP GIPC1 GJC1 GLA GLP2R GLYR1 GM2A GMNN GNAO1 GNB1L GNB5 GP1BA GPAM GPR12 GPR135 GPR146 GPR161 GPR17
GPR18 GPR3 GPR55 GPSM2 GPX5 GRB14 GREB1 GRIA3 GRIK5 GRK3 GSTA1 GSTA2 GSTA3 GSTA5 GSTM1 GSTM5 GSX1 GTF3C2 GTSE1 GUCD1 GUCY1A2 GZMM H1-4 H2AC20 H2AC21
H2AC4 H2AC8 H2AX H2AZ1 H2AZ2 H2BC11 H3C13 H3C14 H3C15 H3C2 H4C1 H4C11 H4C12 H4C13 H4C14 H4C15 H4C16 H4C2 H4C3 H4C4 H4C5 H4C6 H4C8 H4C9 HAAO
HADH HAS2 HASPIN HAUS2 HAUS8 HBA1 HBA2 HBB HBD HDAC4 HEG1 HELLS HEPH HEY2 HIC2 HIF3A HIRIP3 HLA-DOB HLA-DQA1 HLA-DQA2 HLTF HMGA2 HMGB1 HMGB2 HMGB3
HMGCLL1 HMGN3 HMGN5 HMMR HNRNPA2B1 HNRNPA3 HNRNPC HNRNPCL1 HNRNPCL2 HNRNPCL4 HNRNPD HNRNPDL HNRNPL HNRNPM HOXB4 HPGD HPSE2 HS3ST3A1 HS3ST4 HSD17B14 HSP90AA1 HSP90AA4P HSPA14 HSPA2 HTR1B
HTR3A HYAL1 ICA1L ID1 ID2 ID3 ID4 IDH2 IFI44 IFIT1 IFIT1B IFIT2 IFIT3 IFITM1 IFITM3 IFT81 IGFBPL1 IGHMBP2 IGSF10 IL12RB1 IL17A IL17RE IL1R1 IL1R2 IL22RA1
IL6R IL9R ILF3 IMPA2 IMPDH1 INCENP INF2 ING5 INHBC INS INSIG1 IQGAP3 IRAG1 IRF4 ITGA2B ITGA9 ITGB1BP2 ITIH3 ITLN1 ITLN2 JADE1 JAK3 JPH2 JPT1 KATNAL1
KBTBD2 KBTBD4 KCNC4 KCNE5 KCNG3 KCNH2 KCNH4 KCNH6 KCNIP2 KCNJ1 KCNJ13 KCNK16 KCNK6 KCNMB1 KCNMB4 KCNN2 KHDC4 KHDRBS1 KHSRP KIAA0513 KIAA1328 KIAA1755 KIF11 KIF13A KIF14
KIF15 KIF18A KIF1A KIF20A KIF20B KIF22 KIF23 KIF24 KIF2C KIF4A KIF4B KIF5A KIFC1 KIR2DL1 KIR2DL2 KIR2DL3 KIR2DL4 KIR2DL5A KIR2DL5B KIR2DP1 KIR2DS1 KIR2DS2 KIR2DS3 KIR2DS4 KIR2DS5
KIR3DL1 KIR3DL2 KIR3DL3 KIR3DP1 KIR3DS1 KLF6 KLHDC4 KLHL14 KLHL4 KLHL7 KLK1 KLK15 KLK4 KLRC1 KLRC4 KNG1 KNL1 KNTC1 KPNA2 KRT20 KRT27 KRTAP12-2 KRTAP12-3 KRTAP19-3 KRTAP2-1
KRTAP2-2 KRTAP2-3 KRTAP2-4 KRTAP4-11 KRTAP7-1 KRTAP8-1 KSR2 LARP4 LAX1 LDHA LGALS4 LHB LIG1 LIMA1 LIMS2 LIN9 LLGL2 LMNA LMNB1 LMNB2 LNX2 LOXL2 LPL LRP2 LRR1
LRRC15 LRRC17 LRRC41 LRRFIP1 LRRTM1 LSM11 LSM14B LXN LY6G5B LY6K LYPD1 MAD2L1 MAF MAGEC2 MAL MAMDC2 MAN1C1 MAOB MAP2K6 MAP3K3 MAP3K6 MAP4K1 MAP4K2 MAP7D1 MAPKBP1
MAPRE2 MARCKS MARCO MASTL MATN1 MAZ MBNL1 MBP MC3R MCC MCM10 MCM2 MCM3 MCM4 MCM5 MCM6 MCM7 MCM8 MDC1 MDGA1 MEF2B MELK MFHAS1 MFNG MGAT5B
MGME1 MGP MICA MICB MID1 MIGA2 MIS18A MIS18BP1 MKI67 MLIP MLPH MLXIP MME MMP19 MMP21 MMP24 MMP8 MMRN2 MMS22L MND1 MNS1 MOB3B MOBP MPHOSPH6 MPP2
MPP4 MPPE1 MRE11 MREG MRPL44 MS4A5 MTBP MTCH1 MTFR2 MTSS1 MVK MX1 MX2 MYADM MYB MYBL1 MYBL2 MYH10 MYH7B MYL2 MYL3 MYL9 MYLK2 MYO15B MYO19
MYO1B MYO5C MYOG MYOZ3 NAA16 NACC2 NANOS1 NAPEPLD NAPSA NASP NAV2 NCAPD3 NCAPG2 NCAPH NCKAP5 NCR3 NCS1 NDC80 NDP NDRG2 NDRG4 NDST1 NECTIN1 NEDD4L NEIL3
NEK2 NEK6 NET1 NF2 NIN NINJ2 NLN NLRP5 NMT2 NOCT NOVA1 NPAS2 NPAS4 NPHP1 NPPA NPRL3 NPTX1 NR2F1 NR5A1 NR5A2 NRCAM NRGN NRIP3 NRM NRP2
NSD2 NSF NTN3 NTRK2 NUDT1 NUDT8 NUF2 NUP160 NUP188 NUP205 NUP35 NUP62 NUP93 NUSAP1 OASL OAT OIP5 OLIG1 OPRK1 OR10C1 OR10H3 OR10H4 OR1A1 OR1A2 OR1D2
OR1D4 OR1D5 OR1S1 OR1S2 OR2H2 OR4D2 OR4K1 OR4X2 OR51D1 OR51E2 OR52A5 ORC1 ORC6 OXR1 OXTR P2RX5 P2RY4 PABPC1 PABPC3 PACRG PACSIN1 PACSIN3 PADI4 PAF1 PAG1
PAQR8 PARD6G PARP10 PARP2 PASK PAX3 PAX4 PBK PBX4 PCDH7 PCDHB1 PCDHB5 PCDHGA12 PCDHGB1 PCF11 PCGF3 PCLAF PCLO PCNA PCOLCE2 PCSK6 PCYT2 PDE4B PDE4C PDK3
PDLIM7 PDP1 PEMT PER3 PERM1 PFKFB2 PFN2 PGLYRP3 PGLYRP4 PGM5 PGS1 PHACTR1 PHF19 PHLDB2 PHTF2 PI15 PIEZO2 PIGQ PIK3CD PIK3R5 PIMREG PIPOX PIR PITPNM1 PITPNM2
PITX3 PKMYT1 PKN3 PKNOX2 PLB1 PLCB2 PLCB3 PLCE1 PLCL2 PLCXD2 PLEKHA5 PLEKHF2 PLEKHM1 PLEKHS1 PLG PLK1 PLK4 PLPP4 PMEL PMFBP1 PML PNKD PNPLA5 POC1A POFUT1
POGLUT3 POLA1 POLA2 POLD1 POLD2 POLE POLE2 POLQ POLR3G POP1 POU2F3 PPAN PPAN-P2RY11 PPARA PPARGC1A PPEF1 PPFIA2 PPID PPIF PPL PPP1CB PPP1R1A PPP1R3C PPP2R1B PPP3R2
PPP4R4 PRC1 PREX1 PRICKLE1 PRIM1 PRIM2 PRKACA PRKAR2A PRKCA PRMT2 PRMT7 PROP1 PRRG1 PRSS33 PRUNE2 PSD PSD3 PSG1 PSG3 PSG4 PSG6 PSG7 PSG8 PSG9 PSMC2
PSMC3 PSMC3IP PSMD1 PSORS1C2 PSPN PSRC1 PTAFR PTCH2 PTGDR PTGER2 PTGR3 PTMA PTPN14 PTPRO PTTG1 PTTG2 PTTG3P PYCARD RAB27A RAB27B RAB30 RABL6 RACGAP1 RAD18 RAD23A
RAD51 RAD51AP1 RAD54B RAD54L RALGPS2 RANBP1 RANGAP1 RAP1GAP2 RAPGEF1 RAPGEF3 RASGEF1C RASGRP1 RASSF2 RASSF3 RBBP5 RBL1 RBM25 RBM33 RBMS3 RCAN3 RCN3 RDH16 RDM1 RECQL4 REV1
REXO4 RFC2 RFC3 RFC4 RFC5 RFX4 RGS4 RHEBL1 RHOBTB1 RHOJ RHPN1 RIC1 RIMKLB RIMS4 RIN2 RIPOR2 RMI1 RNASE1 RNASEH2A RND2 RNF144A RNF182 RNF213 RORC RP2
RPA3 RPP25 RPS6KA4 RPS6KA5 RRM1 RRM2 RRP1B RRP7A RRP7BP RSPH14 RSPH6A RSRC1 RTEL1 RTKN2 RTN4IP1 RTN4RL1 RTN4RL2 RTTN RUMY1 RUMY2 RUMY3 RUMY4 RUNX1 RUNX2 RXFP4
S100A3 S100A7 S100A7A S100A7P3 SAC3D1 SACK1D SAE1 SAFB SAMHD1 SAPCD2 SARDH SBNO1 SCD SCEL SCML4 SCN5A SCUBE2 SDC1 SDHA SDR16C5 SEC16B SECTM1 SEMA3G SEMA4A SEMA4B
SEMA6A SERGEF SESTD1 SETX SEZ6 SF3B1 SFRP4 SFTA2 SFTPA1 SFTPA2 SFXN2 SGO1 SGO2 SH3BP4 SH3GL3 SH3PXD2B SHCBP1 SHISA2 SHMT1 SIGLEC14 SIGLEC15 SIGLEC5 SIM1 SIN3B SIRPA
SIRPB1 SIRPG SIX2 SIX5 SKA1 SKA2 SKA3 SKP2 SLA SLC11A1 SLC12A3 SLC16A10 SLC16A8 SLC1A7 SLC25A10 SLC29A1 SLC29A2 SLC29A3 SLC29A4 SLC2A5 SLC30A2 SLC30A3 SLC35D1 SLC37A2 SLC38A3
SLC39A12 SLC39A2 SLC4A4 SLC5A12 SLC5A2 SLC5A4 SLC6A5 SLC6A7 SLF2 SLURP1 SMAD6 SMARCA4 SMC2 SMC4 SMCR8 SMPD3 SMS SNAI2 SNAP25 SNN SNRNP25 SNRNP70 SNRPA SNRPD1 SNRPF
SNTB2 SNX15 SNX18 SNX8 SOCS3 SOX2 SOX4 SOX8 SP100 SPAG5 SPARC SPATA1 SPATA18 SPATS1 SPC24 SPC25 SPINK1 SPOCD1 SPOCK1 SPP2 SPRR3 SRRM1 SRRT SRSF1 SRSF3
SRSF7 SSH1 SSH2 SSTR2 SSX1 SSX2 SSX2B SSX3 SSX4 SSX4B SSX5 SSX6P SSX7 SSX8P SSX9P ST3GAL4 ST8SIA2 STARD8 STIP1 STK17B STMN1 STRIP2 SUFU SULF1 SULT1C2
SUMO2 SUPT16H SUSD3 SUV39H1 SYNCRIP SYNE2 SYNGR3 SYNJ1 SYTL2 SYTL5 TAAR8 TACC3 TADA2A TAGLN2 TAS2R19 TAS2R20 TAS2R30 TAS2R31 TAS2R33 TAS2R36 TAS2R43 TAS2R45 TAS2R46 TAS2R50 TBCD
TBX10 TBX2 TCEA3 TCF19 TCF7 TCOF1 TEDC1 TEDDM1 TEF TENT5C TF TFF3 TGM2 TGM7 TGOLN2 THOP1 THRB TIA1 TIMELESS TIMM13 TINAGL1 TJP2 TK1 TKTL1 TMC8
TMEM176A TMEM185A TMEM252 TMEM97 TMPO TMTC1 TNFRSF21 TNFRSF8 TNK2 TNNT3 TNPO2 TOMM40 TONSL TOP2A TP73 TPD52L1 TPPP3 TPX2 TRA TRAC TRAF7 TREX1 TRIM14 TRIM24 TRIM50
TRIM62 TRIM63 TRIOBP TRIP13 TRIP6 TRMT61A TROAP TRPC3 TRPC4 TRPM3 TRPM5 TRPV5 TRPV6 TSGA10IP TSPAN10 TTBK2 TTF2 TTK TUBA1A TUBA1B TUBA1C TUBA4A TUBA8 TUBB TUBB3
TUBB6 TUBG2 TUT1 TYMS TYRP1 UAP1L1 UBE2C UBE2S UBE2T UBE3C UBR7 UBTF UCK1 UCN2 UCN3 UCP2 UCP3 UGT2B10 UGT2B11 UGT2B15 UGT2B17 UGT2B28 UGT2B4 UGT2B7 UGT3A1
UGT3A2 UHRF1 UMOD UNC13D UNC5C UNC93A UNG UNK UPK2 USP44 USP5 USP54 UTS2R VAC14 VAV3 VDAC2 VDR VRK1 VSNL1 VWA5A WDHD1 WDR4 WDR5 WDR62 WDR76
WEE1 WFDC1 WFDC2 WHRN WNK1 WNK4 XIRP1 XRCC2 YWHAG YWHAH ZAN ZAP70 ZBTB24 ZC3H13 ZCCHC14 ZCCHC3 ZDHHC12 ZDHHC21 ZFP36L2 ZNF106 ZNF107 ZNF208 ZNF286A ZNF286B ZNF446
ZNF467 ZNF652 ZNF729 ZNF91 ZNF99 ZSCAN22 ZWILCH ZWINT ZYG11B
